Organism: Caenorhabditis elegans
Source: WormBase phenotype annotations

Genes whose perturbation gives this phenotype (1):
- pha-4 (Defective pharyngeal development protein 4): (allele) WB:WBVar00241132

Further genes annotated to more specific terms (296):
let-858, pabp-2, sptl-1, ulp-2, emb-34, glo-3, apr-1, tbc-2, sys-1, rsp-4, eif-3.K, lin-36, alg-1, R10E11.13, emb-26, ZK742.3, bud-31, syf-2, nssp-65, src-1, Y116A8C.50, ran-4, crb-1, par-4, tlf-1,
his-15, mom-1, dex-1, pgp-2, ubc-18, pha-1, lsm-7, oma-1, apb-3, prp-38, bcas-2, par-5, rbm-39, mes-1, his-25, lrr-1, mys-1, rnp-2, rsp-1, frk-1, snu-66, exc-7, cacn-1, ric-7, ssl-1,
vps-34, ddx-15, txdc-9, med-1, mog-5, mom-2, his-44, elt-7, R06B9.7, emb-21, rbm-34, sftb-1, his-9, syf-3, let-418, R12E2.17, gsk-3, Y48A6C.12, C08F8.10, gld-2, W10C8.17, ubl-5, lmp-1, tam-1, prp-21,
rba-1, mig-6, pal-1, xbp-1, snr-5, zen-4, cdc-5L, sfa-1, snr-3, ztf-2, par-1, his-46, ubc-9, sma-5, gut-2, dlg-1, pad-2, gex-2, neg-1, glp-1, 21ur-13119, snrp-200, 21ur-14058, C16C10.4, prp-4,
smg-1, ddx-23, hrpc-1, sax-7, hmp-1, mom-5, mex-3, cyn-11, H30A04.2, mog-1, ant-1.1, nid-1, sqv-1, his-64, rib-2, stip-1, 21ur-14074, unc-37, efl-1, pyr-1, crn-1, skr-9, usp-39, droe-4, pie-1,
Y48A6C.11, rsp-6, sqv-8, cad-1, mfap-1, snr-7, med-2, wht-2, mtr-4, mpst-7, uaf-2, C33D12.17, prp-18, rpn-8, snu-13, hop-1, dig-1, hut-1, glo-1, eftu-2, cyk-4, abi-1, tbx-2, cki-2, rack-1,
teg-4, F58E10.8, rnp-3, cbp-1, lin-62, rsp-3, ten-1, mig-4, mab-9, plrg-1, apx-1, pop-1, his-56, prp-31, snrp-3, pab-1, prp-9, Y111B2A.35, cye-1, prp-6, aph-2, htz-1, end-1, his-42, ire-1,
spn-4, skn-1, ceh-22, mex-1, skp-1, xpo-1, tat-1, lin-12, tap-1, glo-4, mex-6, prp-17, pos-1, vps-41, gei-17, tyms-1, lin-35, sel-8, pbrm-1, cki-1, mom-4, icd-1, Y111B2A.36, lag-1, his-12,
dsh-2, his-11, snr-1, sap-49, lit-1, swsn-4, par-2, rsp-2, his-13, piga-1, kin-19, emb-13, mig-5, rev-1, ehn-2, erm-1, cdk-1, ceh-51, aph-1, apm-3, his-16, cdl-1, lag-2, gen-1, syf-1,
snrp-40.1, cdc-25.1, rnp-5, gld-3, fipp-1, prp-8, ceh-31, gpch-1, hda-1, rsr-2, arx-2, sptf-3, vps-16, prp-3, lin-53, cel-1, nhr-67, rib-1, lsm-6, mog-2, elt-2, emb-4, F12F6.20, clec-178, lev-11,
snr-4, ZK742.4, snr-2, his-43, lat-1, end-3, ZK742.6, pek-1, mag-1, hrpa-1, pen-2, dcr-1, unc-52, rnp-4, lin-37, pst-1, mbk-2, snrp-40.2, ceh-6, Y92H12A.t1, rsr-1, egl-18, T01B7.13, mig-14, ruvb-1,
repo-1, isy-1, mog-4, npr-20, sluh-7, swsn-1, let-413, F11C7.6, eps-8, prp-40, wrm-1, pash-1, dyf-7, eat-20, cbs-1, ascc-1, ost-1, act-5, snr-6, glo-2, prp-19

Phenotype: alimentary system development variant
Any variation in the progression of the alimentary system over time, from its formation to its mature state compared to control. The alimentary system includes all the body structures involved in preparing food for absorption into the body and excretion of waste products.
Identifier: WBPhenotype:0000617
Parent terms: is a organ system development variant
Child terms with annotated genes: anus development variant (5); rectal development variant (5); pharyngeal development variant (111); intestinal development variant (216)
